GO term: glycolytic process
Species: Sus scrofa
Database: Gene Ontology annotations
Description: The chemical reactions and pathways resulting in the breakdown of a carbohydrate into pyruvate, with the concomitant production of a small amount of ATP and the reduction of NAD(P) to NAD(P)H. Glycolysis begins with the metabolism of a carbohydrate to generate products that can enter the pathway and ends with the production of pyruvate. Pyruvate may be converted to acetyl-coenzyme A, ethanol, lactate, or other small molecules.
Identifier: GO:0006096
Parent terms: is a pyruvate metabolic process; is a generation of precursor metabolites and energy; is a carbohydrate catabolic process; is a pyridine nucleotide catabolic process; is a ADP catabolic process; is a ATP metabolic process; is a nicotinamide nucleotide metabolic process; part of aerobic respiration
Child terms with annotated genes: glycolytic process through fructose-6-phosphate (12)
Aspect: biological process
Evidence codes: IBA biological aspect of ancestor; IEA electronic annotation; ISS sequence or structural similarity

Genes annotated directly (2):
- GAPDHS (glyceraldehyde-3-phosphate dehydrogenase, spermatogenic): involved in, IBA; IEA
- UCP2 (uncoupling protein 2): involved in, IEA; ISS

Genes annotated directly: involved in, IEA; IBA (16):
- ALDOA (aldolase, fructose-bisphosphate A)
- ALDOB (aldolase, fructose-bisphosphate B)
- ENO1 (enolase 1)
- ENO2 (enolase 2)
- ENO3 (enolase 3)
- ENO4 (enolase 4)
- GPI (glucose-6-phosphate isomerase)
- HK1 (hexokinase 1)
- HK2 (hexokinase 2)
- HK3 (hexokinase 3)
- HKDC1 (hexokinase domain containing 1)
- PGK1 (phosphoglycerate kinase 1)
- PGK2 (phosphoglycerate kinase 2)
- PKLR (pyruvate kinase L/R)
- PKM (pyruvate kinase M1/2)
- TPI1 (triosephosphate isomerase 1)

Genes annotated directly: involved in, IEA (10):
- PGAM1 (phosphoglycerate mutase 1)
- BPGM (bisphosphoglycerate mutase)
- PFKM (phosphofructokinase, muscle)
- GAPDH (glyceraldehyde-3-phosphate dehydrogenase)
- ALDOC (aldolase, fructose-bisphosphate C)
- PFKFB2 (6-phosphofructo-2-kinase/fructose-2,6-biphosphatase 2)
- PGAM2 (phosphoglycerate mutase 2)
- PFKL (phosphofructokinase, liver type)
- PFKP (phosphofructokinase, platelet)
- ADPGK (ADP dependent glucokinase)
